# cytoskeletal motor activator activity

Organism: Homo sapiens
Source: Gene Ontology annotations
Aspect: molecular function
Evidence codes: NAS non-traceable author statement

Binds to and increases the activity of a motor protein.

Complexes and other annotated entities (1):
- Dynein-1 complex, variant 5: enables, NAS PMID:24986880

Identifier: GO:0140660
Parent terms: is a cytoskeletal motor regulator activity; is a molecular function activator activity
